Organism: Homo sapiens
Source: ChEA3 tissue library, fibroblast
Content: genes co-expressed with the factor in samples of this tissue

Co-expressed genes (300):
SCCPDH, KDELR3, EMC4, YIF1A, SRP14, EID1, BID, TCEAL9, TXNDC17, TFG, TMEM9B, NBDY, GLRX2, OST4, CFAP57, ANXA7, MTX2, C14orf119, GSTO1, ARL6IP5, SELENOT, TSPAN3, TMEM218, REEP5, PSENEN,
MRPL13, DAD1, PSMB1, TIMM23, CAVIN3, CHURC1, SF3B6, PSMA2, ERLEC1, DCTN6, RRAGA, NDUFAB1, GEMIN7, TMEM14C, ERP44, AC004556.1, UQCRQ, ATP6AP2, ARLN, COX7A2L, HSPB8, MYL12B, TP53RK, GHITM, TCEAL8,
PRDX1, CAPZA2, MAGEH1, SUMO1, TSG101, RABAC1, ANXA5, TMEM59, ARPC3, COMMD3, TMEM147, SELENOF, HIKESHI, VPS29, NDUFB3, CD59, UQCR11, POLR2K, TMEM126A, PARK7, MPG, DNPH1, TMED2, MGST3, SKP1,
YIF1B, PSMD10, L3HYPDH, CYB561D2, MRFAP1L1, TMEM14A, COMT, JTB, S100A10, BLOC1S2, PTS, SRI, TBCC, TMEM167A, TIMMDC1, GNG10, ATRAID, ATP5MC3, SDF2, TTC1, COPS8, DSTN, AKR7A2, ZFAND6, REXO2,
EMP3, DPPA3P1, CARD16, TMEM35A, IGFBP6, SNX3, LAPTM4A, CHMP5, NDUFA8, PRDX4, S100A16, UBE2D3, OVCA2, UQCRFS1, RAB2A, SH3BGRL3, PSMD14, TXN, S100A13, RAB1A, RAMAC, ATP5PB, SMIM26, TMEM205, NDUFB10,
HSBP1, CCDC51, FAM32A, THA1P, DGCR6L, YAE1, UBE2F, CD9, ETHE1, TRAPPC2L, SCP2, SUGCT, TMEM70, WASHC3, DNAJC19, MTCH2, COMMD5, CLIC1, AP3S1, SOD1, NDUFS8, NDUFC1, TOMM5, PRDX5, YWHAZ,
GABARAPL2, ATP6V1G1, SERP1, PYURF, NPC2, POPDC3, NAA20, RNF7, DEGS1, LGALS3, PSMA1, MRPL50, JOSD2, TMEM243, KATNBL1, ALG5, BNIP3P13, PHLDA2, NOP10, TMCO1, TM2D2, SFT2D1, SPCS2, TTC9C, TSPAN6,
DRG1, FKBP3, TM9SF2, SCAND1, KDELR2, UNC50, ING4, TIMP1, ARPC2, TMEM208, RP3-329A5.1, MRPS18A, LAMTOR5, RBIS, WDR83OS, SAP18, RPP38, S100A11, CYSTM1, RMDN2, TMEM179B, GNG5, QDPR, SH3BGRL, PSMC4,
ITM2B, TMEM128, CBR1, AC007325.4, TSPO, MAP1LC3B, RAB11A, IKZF5, TMSB4X, MMADHC, PPIC, MRPS24, COPE, RBM4B, MKRN2, NDUFV2, CTSA, DYRK4, GLRX3, NDUFB8, ANXA4, EEF1E1, RTL8C, MRPL55, EIF1B,
ISCU, NCBP2AS2, RAB18, NDUFB4, TBCB, CREB3, PFDN1, PDCD10, SNRPD2, UBE2A, KRT10-AS1, NFU1, RNASEK, COMMD8, CDC37L1, C18orf32, COA3, STARD3NL, PSMC2, ARF4, MRPL22, DNAJC4, CTBS, MNAT1, ARL1,
IFNGR2, ACP1, AC009303.3, CHMP6, ATP6V1D, PEX11B, GUK1, CNBP, KGD4, PRSS23, VCF2, SERINC3, RAP1B, PIGPP3, TMEM230, JAGN1, KLHDC2, SSR2, EIF3M, COX6C, S100A6, MRPL19, RHOC, CD164, NDUFC2,
SGCB, MRPL36, NDUFA5, MED8, UBB, CWC15, MIEN1, ATP5MK, TMEM60, RMDN1, VPS37A, ME1, FTSJ1, SNAP23, SDHB, TIGAR, CACYBP, RPS27L, LAMTOR2, KTI12, RP11-178H8.3, TMEM242, SNRPG, IMP3, NIT2

Transcription factor: ZNF287 (zinc finger protein 287)
